Disease: bronchus carcinoma
Species: Homo sapiens
Database: Alliance of Genome Resources disease annotations
Description: A bronchus cancer that has material basis in epithelial cells.
Identifier: DOID:3904
Synonyms: BC - bronchogenic carcinoma; Bronchial Carcinoma; bronchial carcinomas; Bronchogenic Carcinoma; bronchogenic carcinomas
Parent terms: is a bronchus cancer; is a carcinoma
Child terms with annotated genes: lung non-small cell carcinoma (385); lung small cell carcinoma (42)
Further genes annotated only to more specific terms: 393
Evidence codes: IEP expression pattern

Associated genes (4):
- GSTP1 (glutathione S-transferase pi 1): marker, IEP PMID:10749130
- IL1RN (interleukin 1 receptor antagonist): marker, IEP PMID:8030748
- ICAM1 (intercellular adhesion molecule 1): marker, IEP PMID:18764914
- IL10 (interleukin 10): marker, IEP PMID:8030748
